Phosphatidate
Homo sapiens, Harmonizome dataset MW Enzyme Metabolite Associations

Link: https://www.kegg.jp/entry/C00416
Set type: metabolite
Association: protein-metabolite associations from low-throughput or high-throughput metabolomics studies
Measurement: association by data aggregation

Genes (33):
ABHD5 AGPAT1 AGPAT2 AGPAT3 AGPAT4 AGPAT5 CDS1 CDS2 DGKA DGKB DGKD DGKE DGKG DGKH DGKI DGKK DGKQ DGKZ LCLAT1 LPIN1 LPIN2 LPIN3 MBOAT1 MBOAT2 PLD1
PLD2 PLD3 PLD4 PLPP1 PLPP2 PLPP3 PLPP4 PLPP5
